# Increased Apoptosis MP:0006042

Organism: Mus musculus
Source: Enrichr library MGI Mammalian Phenotype Level 4 2024
Set type: genes associated with a phenotype
Resource: http://www.informatics.jax.org/

Genes (138):
- Acer1 (alkaline ceramidase 1)
- Acvr1 (activin A receptor, type 1)
- Antxr2 (anthrax toxin receptor 2)
- Apc (APC, WNT signaling pathway regulator)
- Por (cytochrome p450 oxidoreductase)
- Arhgap1 (Rho GTPase activating protein 1)
- Arid3b (AT-rich interaction domain 3B)
- Arih2 (ariadne RBR E3 ubiquitin protein ligase 2)
- Asxl1 (ASXL transcriptional regulator 1)
- Bcl2l1 (BCL2-like 1)
- Bmpr1b (bone morphogenetic protein receptor, type 1B)
- Braf (B-Raf proto-oncogene, serine/threonine kinase)
- Brca1 (breast cancer 1, early onset)
- Brca2 (breast cancer 2, early onset)
- Brd1 (bromodomain containing 1)
- Bub1b (BUB1B, mitotic checkpoint serine/threonine kinase)
- Cacna1a (calcium channel, voltage-dependent, P/Q type, alpha 1A subunit)
- Cbfb (core binding factor beta)
- Ccbe1 (collagen and calcium binding EGF domains 1)
- Cd200 (CD200 molecule)
- Cdc25a (cell division cycle 25A)
- Cdca8 (cell division cycle associated 8)
- Cdh5 (cadherin 5)
- Cdk12 (cyclin dependent kinase 12)
- Cdx2 (caudal type homeobox 2)
- Cep152 (centrosomal protein 152)
- Chd4 (chromodomain helicase DNA binding protein 4)
- Chi3l1 (chitinase 3 like 1)
- Col8a2 (collagen, type VIII, alpha 2)
- Ctdp1 (CTD phosphatase subunit 1)
- Cul1 (cullin 1)
- Cybb (cytochrome b-245, beta polypeptide)
- Dctn1 (dynactin 1)
- Dennd1a (DENN domain containing 1A)
- Dsc2 (desmocollin 2)
- Edar (ectodysplasin-A receptor)
- Emg1 (EMG1 N1-specific pseudouridine methyltransferase)
- Erf (Ets2 repressor factor)
- Fasl (Fas ligand)
- Fas (Fas cell surface death receptor)
- Fblim1 (filamin binding LIM protein 1)
- Foxi1 (forkhead box I1)
- Fshr (follicle stimulating hormone receptor)
- G2e3 (G2/M-phase specific E3 ubiquitin ligase)
- Gata4 (GATA binding protein 4)
- Gba2 (glucosidase beta 2)
- Gdf11 (growth differentiation factor 11)
- Gjc1 (gap junction protein, gamma 1)
- Glmn (glomulin, FKBP associated protein)
- Gnl3 (guanine nucleotide binding protein nucleolar 3)
- Grem1 (gremlin 1, DAN family BMP antagonist)
- Hand2 (heart and neural crest derivatives expressed 2)
- Hif1a (hypoxia inducible factor 1, alpha subunit)
- Htra2 (HtrA serine peptidase 2)
- Ikbkg (inhibitor of kappaB kinase gamma)
- Ilf3 (interleukin enhancer binding factor 3)
- Ing2 (inhibitor of growth family, member 2)
- Itgb1 (integrin beta 1 (fibronectin receptor beta))
- Kat14 (lysine acetyltransferase 14)
- Kcnj6 (potassium inwardly-rectifying channel, subfamily J, member 6)
- Kcnma1 (potassium large conductance calcium-activated channel, subfamily M, alpha member 1)
- Kdm1a (lysine (K)-specific demethylase 1A)
- Kif14 (kinesin family member 14)
- Kif18a (kinesin family member 18A)
- Kmt2b (lysine (K)-specific methyltransferase 2B)
- Kras (Kras proto-oncogene, GTPase)
- Tbx1 (T-box 1)
- Lrp2 (low density lipoprotein receptor-related protein 2)
- Map2k5 (mitogen-activated protein kinase kinase 5)
- Mcm3 (minichromosome maintenance complex component 3)
- Atr (ataxia telangiectasia and Rad3 related)
- Mpg (N-methylpurine-DNA glycosylase)
- Pip (prolactin induced protein)
- Msrb3 (methionine sulfoxide reductase B3)
- Myd88 (myeloid differentiation primary response gene 88)
- Mymk (myomaker, myoblast fusion factor)
- Nbn (nibrin)
- Nckap1 (NCK-associated protein 1)
- Ncstn (nicastrin)
- Nfkb1 (nuclear factor of kappa light polypeptide gene enhancer in B cells 1, p105)
- Nog (noggin)
- Nol3 (nucleolar protein 3 (apoptosis repressor with CARD domain))
- Npm1 (nucleophosmin 1)
- Oas2 (2'-5' oligoadenylate synthetase 2)
- Pak4 (p21 (RAC1) activated kinase 4)
- Parg (poly (ADP-ribose) glycohydrolase)
- Parp1 (poly (ADP-ribose) polymerase family, member 1)
- Pdcd1 (programmed cell death 1)
- Pdgfra (platelet derived growth factor receptor, alpha polypeptide)
- Pias2 (protein inhibitor of activated STAT 2)
- Plod2 (procollagen lysine, 2-oxoglutarate 5-dioxygenase 2)
- Plp1 (proteolipid protein (myelin) 1)
- Pnpla6 (patatin-like phospholipase domain containing 6)
- Polg (polymerase (DNA directed), gamma)
- Ptbp1 (polypyrimidine tract binding protein 1)
- Pthlh (parathyroid hormone-like peptide)
- Rac1 (Rac family small GTPase 1)
- Rad54l2 (RAD54 like 2 (S. cerevisiae))
- Raf1 (Raf1 proto-oncogene, serine/threonine kinase)
- Rb1 (RB transcriptional corepressor 1)
- Rbbp6 (retinoblastoma binding protein 6, ubiquitin ligase)
- Rbl2 (RB transcriptional corepressor like 2)
- Rbm14 (RNA binding motif protein 14)
- Rln1 (relaxin 1)
- Rnf7 (ring finger protein 7)
- Rps19 (ribosomal protein S19)
- Sbno1 (strawberry notch 1)
- Selenon (selenoprotein N)
- Septin9 (septin 9)
- SERPINB1
- Serpinb9 (serine (or cysteine) peptidase inhibitor, clade B, member 9)
- Shh (sonic hedgehog signaling molecule)
- Six1 (sine oculis-related homeobox 1)
- Smad5 (SMAD family member 5)
- Specc1l (sperm antigen with calponin homology and coiled-coil domains 1-like)
- Ssbp3 (single-stranded DNA binding protein 3)
- Sumo2 (small ubiquitin-like modifier 2)
- Syde1 (synapse defective 1, Rho GTPase, homolog 1 (C. elegans))
- Syvn1 (synovial apoptosis inhibitor 1, synoviolin)
- Tert (telomerase reverse transcriptase)
- Tfam (transcription factor A, mitochondrial)
- Tfap2d (transcription factor AP-2, delta)
- Tfrc (transferrin receptor)
- THUMPD3-AS1
- Tnf (tumor necrosis factor)
- TP63
- Tsc2 (TSC complex subunit 2)
- Ttn (titin)
- Tulp3 (TUB like protein 3)
- Ubd (ubiquitin D)
- Upf1 (UPF1 RNA helicase and ATPase)
- Usp10 (ubiquitin specific peptidase 10)
- Vasn (vasorin)
- Vcl (vinculin)
- Vps25 (vacuolar protein sorting 25)
- Wdhd1 (WD repeat and HMG-box DNA binding protein 1)
- Xrcc2 (X-ray repair complementing 2)
- Zbtb17 (zinc finger and BTB domain containing 17)
